# B cell - Pancreas

Organism: Homo sapiens
Source: Enrichr library HuBMAP ASCTplusB augmented 2022
Set type: marker genes of a cell type
Resource: https://hubmapconsortium.github.io/ccf-asct-reporter/

Genes (102):
GZMH PDE1B ZAP70 MPEG1 SNX20 CCR5 MS4A7 PTPRC CSF1R IRF4 IKZF1 GRAP2 KLRB1 CD3G TRAF3IP3 CYTIP P2RX7 PTGDR CD40LG PLEK CLECL1 LRRC25 CD80 CD3E SPN
SCML4 GZMK COLEC12 MYO1F ITGAL TRAT1 AIF1 PTPN7 NCKAP1L RP11-1094M14.8 LILRB2 CD53 MYO1G GPR183 SLAMF6 CD96 FCN1 CD2 CD5 GPR34 CD48 CD244 FGL2 RHOH APBB1IP
THEMIS IGSF6 FCGR2B MSR1 PIK3R5 P2RY13 SH2D1A CCL4 IL16 ITK CD84 ARHGAP15 SIGLEC9 CLEC10A PRF1 KLHL6 MS4A6A CD180 PRKCB CD19 ZNF831 GPR171 ACAP1 PSTPIP1 LCP2
ARHGAP9 SLA DOK2 LY86 TYROBP MRC1 PARVG CLEC5A SASH3 CCR2 TIPE2 PYHIN1 JCHAIN JAML GAPT STAP1 ANKRD44 RGS1 GZMA CD163 MS4A1 CD1C SPI1 MNDA HCK
ATP8B4 SLAMF1
